Organism: Homo sapiens
Source: Orphanet rare diseases and associated genes

Associated genes (1):
- ABCA12 (ATP binding cassette subfamily A member 12): disease-causing germline mutation(s), PMID:20301593 PMID:19179616

Disease: Harlequin ichthyosis
A rare autosomal recessive congenital ichthyosis characterized at birth by the presence of large, thick, plate-like shell over the whole body associated with severe ectropion, eclabium, and flattened ears, that later develops into a severe scaling erythroderma. Harlequin ichthyosis is the most severe disorder of this group.
Identifier: ORPHA:457
Parent terms: is a Autosomal recessive congenital ichthyosis
